Gene list: ZBTB7A
Species: Homo sapiens
Database: Harmonizome dataset Pathway Commons Protein-Protein Interactions
Description: zinc finger and BTB domain containing 7A.  (NCBI Entrez Gene Database, 51341)
Link: http://www.ncbi.nlm.nih.gov/gene/51341
Set type: interacting protein
Association: protein-protein associations from low-throughput or high-throughput protein-protein interaction data
Measurement: association by data aggregation

Genes (97):
APEX1, AR, ARID1A, ARID2, BCL6, BCOR, BRCA1, BRD7, BTAF1, CABIN1, CHRAC1, CKAP5, CLOCK, CTBP1, CTCF, DDX39B, DNTTIP1, EEF1A1, EHMT1, EHMT2, ESRRA, GTF2I, HDAC1, HDAC2, HDAC3,
HMGB1, HMGB2, HMGB3, HPF1, INO80E, MBD2, MDC1, MDM2, MIDEAS, MTA3, MTCL3, NAV3, NCOR1, NCOR2, NFATC2, NFIA, NFIC, NFKBIA, NFKBIB, NGEF, NR2F1, NR2F2, NR2F6, PARP2, PCNA,
PKNOX1, POLE2, PPP6R3, PRDM16, RAD50, RAN, RB1, RELA, S100A8, SAP130, SIN3A, SIN3B, SIRT1, SMARCB1, SMARCC2, SMARCE1, SOX2, SOX9, SP1, SP3, SP4, SREBF1, SUMO1, SUMO2, TERF2,
TERF2IP, TFAP4, TFCP2, TFCP2L1, THYN1, TOPBP1, TP53, TTF2, UBP1, UHRF2, USF2, UTP20, VRK1, WIZ, YEATS2, ZBTB48, ZBTB7B, ZHX3, ZMYND8, ZNF335, ZNF462, ZZZ3
